IKZF1 (IKAROS family zinc finger 1)
Homo sapiens, TFLink, small-scale evidence

Targets (2):
- FGFR4 (fibroblast growth factor receptor 4): chromatin immunoprecipitation assay, inferred by curator [GTRD, ReMap, TRRUST]; PMID 29087512, 29126285, 27924024, 11981041
- PTPA (protein phosphatase 2 phosphatase activator): chromatin immunoprecipitation assay, inferred by curator [GTRD, ORegAnno]; PMID 24692537, 26578589, 27924024
